hsa-miR-3065-3p
Homo sapiens, Harmonizome dataset TargetScan Predicted Nonconserved microRNA Targets

Link: http://www.targetscan.org/cgi-bin/targetscan/vert_70/targetscan.cgi?mirg=hsa-miR-3065-3p
Set type: microRNA
Association: target gene-microRNA associations predicted using nonconserved miRNA seed sequences
Measurement: association by computational motif search

Genes (342):
ZNF765, RIBC1, ZNF761, SCNM1, CARD19, TNFAIP8L2-SCNM1, PCDHA9, GP1BB, IHO1, ZNF473, ZNF845, NDUFS6, GM2A, GPR156, POLH, ZNF783, RPS6KB2, FADD, TSPAN33, TBX3, PRDM13, WFDC3, CRMP1, UBAC2, AKT2,
GSTM2, MRPL19, LCE5A, TPX2, MASP1, SLC15A2, SLC1A3, VWA5A, WHAMM, NENF, NICN1, CNST, MTNAP1, MANEAL, DCLRE1A, NUP43, RNF152, TCEANC, FAM180B, BRAP, TWIST2, DBF4, AK2, LGALS8, ZNF813,
ARHGEF19, FBXO7, MYO5B, OGA, GALNT1, TUBB, TMEM45B, MED20, DNAJC5G, XXYLT1, NOTCH4, TGIF2, ZNF609, KRTAP7-1, TMOD1, SIX5, FGFBP2, CLEC7A, ZNF468, CCDC59, SLC67A2, RHPN2, GTF2E1, LIMS3, AIRIM,
WIF1, ZNF410, ZNF829, FSAF1, GEMIN8, ARHGEF25, TMEM185A, C10orf55, CDCA4, CISD3, TENT5B, IL36G, KLC4, EPB41L4B, LIMS4, RNF150, CLRN1, FAM174C, NDRG2, COL1A2, TEKT4P2, DHRS13, BCO2, CHRNB1, KCNJ5-AS1,
SDE2, VSIR, RNASEL, GRID2IP, TMEM25, RHCG, SAPCD2, EEFSEC, MMD, BTN2A1, AHNAK, CRLF1, FOXI2, CDC7, PABIR3, FGFR2, MUC20, ZNF382, ECHDC3, ALPK2, RBBP9, FA2H, SEMA4D, BCCIP, XKR8,
GAS1, WNT16, OTUD6A, GLI2, C19orf53, GOLGA6L9, KIAA1755, IGF2BP3, HAVCR2, MRFAP1, POT1, TEX28, ULK1, CIMAP3, CLMN, ADAM19, LY6G5B, RGS16, NSUN5, TTC38, GEMIN2, PTGDR2, AKR1B10, NR3C1, LYPD8,
ACBD3, GJA1, SAXO6, CREM, ZNF346, SERTAD4, ARL5B, MRPS18A, TRIM16, MMP8, CNOT12, TRIM16L, WHR1, TMEM254, DRICH1, TMEM207, PAGR1, ANAPC7, MLXIP, COQ8A, TEPSIN, PLEKHH1, AKR1B15, USF2, TMEM212,
SNX33, CHID1, GABRR1, AACS, PTTG1IP, IFITM2, ATP11AUN, MYH15, PRRT4, OIP5, IL36RN, NMI, POP4, HSPA12B, PCSK9, F13A1, RNF40, AK4, TRARG1, SLC7A7, CD28, CEACAM6, SUPT4H1, HEY2, PTPN18,
DDX31, ANGPT2, PALLD, MRPS6, FAM124B, EXOSC10, APOLD1, ENPP2, SEMA6D, COL18A1, SNIP1, TTL, AGRN, MGAT3, GIMAP6, TLX2, B3GNT8, MMP11, IGHMBP2, NQO2, ZNF862, IL6R, SLC4A8, ZNF320, CALML3,
ZNF592, MS4A2, RPS24, SENP7, TPM1, PAQR9, ARFGAP1, XYLT1, S100A7A, AEN, MAPDA, ZIC3, TAB1, FUNDC2, ACTMAP, PLCD3, DAZAP2, SRSF11, PI4KA, TCAF2, PPIF, DKK1, DCAF4L2, PRODH2, C1orf198,
ATG14, APC2, TRABD2B, AFF1, PRRC1, RPF1, GINS3, HOXA10, TLR2, CENPS-CORT, MRPS18C, CYP1A1, CYP4F12, ZNF791, SEC31B, ZNF614, CORT, EMC8, MIMS1, PPT1, MAGEB1, BIN2, UBQLN3, KCNG4, GSR,
HRH2, ABI1, NMNAT1, PPP2CA, AGTR1, RUFY3, FGF13, TP53INP2, YOD1, GGPS1, LINC03122, RET, ACSS1, NADK2, CX3CR1, SLC35F1, PDXK, TTC23, JADE1, FKBP6, ANO5, NSD2, SLFN5, TMEM47, JMY,
ATP5MC1, POFUT4, PHLDB2, KDM7A, HASPIN, PLEKHG1, SLC5A8, IL17REL, TRDN, BIRC6, TMEM63B, CACNA1E, KDELR2, DCX, ORAI2, CLCN4, STX3, SNX8, ZNF548, PGGHG, PRMT2, ZNF37A, RBFA, SESN1, SNX4,
IFRD1, DUSP22, DNAL4, MAP2K4, GOPC, ARHGAP5, PROM1, ZNF280D, NFKBID, SGTB, SULT4A1, AFG2A, DRD5, MCM10, PXDN, ENPP7, WARS1
